dihydrofolate metabolic process
Saccharomyces cerevisiae S288C, Gene Ontology annotations

The chemical reactions and pathways involving dihydrofolate, the dihydroxylated derivative of folate.

Identifier: GO:0046452
Synonyms: dihydrofolate metabolism
Parent terms: is a folic acid-containing compound metabolic process; is a dicarboxylic acid metabolic process
Child terms with annotated genes: dihydrofolate biosynthetic process (2)
Aspect: biological process
Evidence codes: IBA biological aspect of ancestor; IMP mutant phenotype

Genes annotated directly (1):
- DFR1 (dihydrofolate reductase): involved in, IMP PMID:1427091; IBA

Further genes annotated to more specific terms (2):
- RMA1 (putative tetrahydrofolate synthase)
- FOL3 (dihydrofolate synthase)
